mevalonic aciduria pathway
Homo sapiens, Rat Genome Database Pathway Ontology annotations

An autosomal recessive disorder resulting from defects in mevalonate kinase, one of the two kinases sequentially phosphorylating mevalonate to isopentenyl pyrophosphate in the isoprenoid and cholesterol biosynthetic pathways.

Identifier: PW:0001812
Synonyms: mevalonate kinase deficiency pathway
Parent terms: is a inborn error of brain metabolic pathway
Evidence codes: EXP inferred from experiment

Genes annotated directly: EXP from SMPDB (22):
ACAT2, CYP51A1, DHCR24, EBP, FDFT1, FDPS, GGPS1, HMGCR, HMGCS1, HSD17B7, IDI1, LIPA, LSS, MSMO1, MVD, MVK, NSDHL, PMVK, SC5D, SOAT1, SQLE, TM7SF2
